Organism: Homo sapiens
Source: Harmonizome dataset PFOCR Pathway Figure Associations 2023
Set type: pathway

Genes (7):
AGO1 AGO2 AGO3 AGO4 CCR4 DGCR8 DROSHA

Gene set: PMC3069496__F1
miRNA biogenesis pathway (Pathway Figure Optical Character Recognition, )
Study: PMC3069496
Link: https://pfocr.wikipathways.org/figures/PMC3069496__F1.html
